Ehlers-Danlos syndrome
Homo sapiens, GenCC gene-disease validity submissions

Identifier: MONDO:0020066

Genes (5):
- ADAMTSL2 (ADAMTS like 2): limited (autosomal dominant, Ambry Genetics)
- TNXB (tenascin XB): definitive (autosomal recessive, G2P) PMID:11642233 PMID:12865992
- COL5A2 (collagen type V alpha 2 chain): definitive (autosomal dominant, G2P) PMID:15580559 PMID:22696272
- ATP6V0D2 (ATPase H+ transporting V0 subunit d2): limited (autosomal recessive, Ambry Genetics)
- COL5A1 (collagen type V alpha 1 chain): definitive (autosomal dominant, G2P) PMID:8923000 PMID:10739762
